Organism: Candidozyma auris
Source: Gene Ontology annotations
Aspect: molecular function
Evidence codes: IEA electronic annotation

Genes annotated directly (1):
- B9J08_004381: enables, IEA

GO term: uridylyltransferase activity
Catalysis of the transfer of an uridylyl group to an acceptor.
Identifier: GO:0070569
Synonyms: uridyl transferase activity; uridyltransferase activity
Parent terms: is a nucleotidyltransferase activity
